Organism: Homo sapiens
Source: Enrichr library Rummagene transcription factors
Set type: gene sets mined from supplementary tables of open-access papers
Resource: https://rummagene.com/

Genes (42):
ZFP36L2, RAN, YBX1, PGAM4, FOS, TPX2, IL2RB, HSP90AA4P, H2AZ1, TIMP1, HSPA4, NPM1, ADGRE5, TK1, RPLP0, HSPE1, PGAM1, TPI1, H1-5, RPLP0P6, ITGA4, PNRC1, GPRIN3, CENPF, BTG2,
TUBB, RANBP1, ADGRE2, GNPTAB, SRPRA, HSP90AA1, USP1, TXN, HUWE1, PRNP, BHLHE40, RFC1, GAPDH, KLF2, TUBB4B, PPP1R15A, PTPN22

Set: PMC10275585-sciadv.adf3120 sm.pdf-15-RUNX3 RUNX3
Study: PMC10275585
